TEAD3 (TEA domain transcription factor 3)
Homo sapiens, ChEA3 tissue library, innate immunity

Content: genes co-expressed with the factor in samples of this tissue

Co-expressed genes (300):
FKBP10, TEAD2, LOXL1, P3H3, LOX, KIRREL1, ATN1, MFAP2, NUMBL, PXDN, OSMR, SLC16A2, EGFR, CTTN, CALD1, EFEMP2, FSTL1, LAMB1, SPEG, FBXL7, STC2, NPR2, MXRA5, LTBP3, NFATC4,
TMEM98, LINGO1, FAM131B, ANTXR1, SYNGR1, EFS, GPX8, CAV1, GPR176, B4GALT2, ADAMTS12, SCARA3, CNOT12, CTIF, LAMA4, DCHS1, GJA1, ADAMTSL1, DAG1, THY1, CCN2, NLGN2, NCKAP1, COL18A1, ERBB2,
DKK3, AEBP1, EPN2, OLFML2A, TSPAN9, CHPF, MAGED1, HSPG2, SYNGAP1, PLCG1, APBB2, DENND2B, LTBP1, F2R, SYT7, PCBP4, PTK7, ST6GALNAC5, ADAMTS7, AMOTL1, GNG12, PTPN13, MEIS3, ANGPTL2, CAP2,
SPTBN2, GLI2, CFL2, PCGF2, CAV2, NFASC, ATP2B4, LLGL1, ZSCAN18, GPC6, PIK3R2, FGFR1, PTPRF, NACAD, CLSTN3, LARP6, SPARC, TPM1, YAP1, NOTCH3, NR2F2, MTSS2, MASP1, MAP4, SFRP1,
DRAXIN, PARVA, ANKRD13B, CLSTN1, MDFI, CAPN5, BGN, RHOBTB3, PRICKLE2, NFIX, MRC2, GNA11, SLC2A10, SGCE, CDH11, TEAD1, BDNF, DDR1, HEPH, MICAL3, ITGA7, THRA, EDIL3, RP5-1187M17.10, PRKG1,
DAB2IP, PTPRA, AJUBA, APBB1, CCN1, IFT140, LOXL2, PLCD3, IGFBP5, FARP1, MEGF8, ATP9A, SLC22A17, PLOD2, COL4A2, CNTFR, CAMK2N1, NECTIN3, SOX2, PTPRU, CSDC2, P3H4, PCDHGB4, SEMA5B, JAM3,
DTX3, PALM, GOLGA2P7, BRSK1, PRRC2B, PCDH18, MOXD1, VGLL4, PLXNB3, DIP2C, ZNF229, FMN2, EHBP1, MXRA7, CELF3, AADAT, COL12A1, CELSR1, SPTBN1, IGF1R, SEPTIN11, ADGRG1, ABL1, SGCB, SOX12,
NUAK1, CHST3, COL6A3, ECE1, PRSS12, STX1B, GPSM1, WWTR1, STXBP1, CACNA1C, ADGRB2, SEMA5A, SLC25A23, SCARF2, CORO2B, LAMB2, SEPTIN5, B3GAT1, MAGED4, MEST, REEP2, CALU, CCDC3, FAM219A, RERE,
GRIK5, KIF1A, FHL1, TPM2, FKBP9, RAB6B, SORCS2, ZFYVE9, EHD2, MID1, L1CAM, LRRC8A, KCNA2, LUM, CAND2, COL5A2, SPTAN1, MLLT11, BCR, B4GALNT4, CNN3, TMEM200A, CNTN3, PAM, SHC2,
MARCHF4, SYT11, TGFB2, LRRC4B, IGF2BP2, DOK4, KAZN, PLAT, PLS3, TSPAN11, DBN1, MEX3A, FBLN2, TSPAN5, AP2B1, SLIT1, MAPK8IP1, SEZ6L2, CLIP3, C14orf132, ENC1, DPYSL4, TMEM59L, TMEM108, GLI3,
C1orf226, LRP4, FBLN1, SERPINH1, MTCL1, NNAT, TTYH1, CHST10, SMARCC2, FHOD3, SALL2, CRACD, FAT4, UACA, SV2A, MTCL2, SEPTIN3, MMP15, CACNA1H, GOLM1, RND2, APC2, KIF3C, PCDHGB6, ADCY6,
ALPK2, TTC28, EFNB2, CACNG7, CDH13, PARD3, HIPK2, BCL9, LGR4, CELSR2, BACE1, PTPN21, IL34, SLC7A4, C1orf198, SETD5, ARHGEF25, EPB41L1, NINL, CHN1, PIANP, BOC, RCAN2, LAMC1, ZEB1
